Organism: Homo sapiens
Source: TFLink, small- and large-scale evidence (part 1 of 5)

Targets (14580):
A1BG, A2ML1, AAAS, AACS, AADACL3, AADAT, AAGAB, AAK1, AAMDC, AAMP, AANAT, AAR2, AARD, AARS1, AARS2, AARSD1, AASDH, AASDHPPT, AASS, AATF, ABAT, ABCA1, ABCA13, ABCA2, ABCA3,
ABCA5, ABCA7, ABCA8, ABCB10, ABCB4, ABCB6, ABCB7, ABCB8, ABCB9, ABCC1, ABCC10, ABCC11, ABCC3, ABCC4, ABCC5, ABCC8, ABCD1, ABCD2, ABCD3, ABCD4, ABCE1, ABCF1, ABCF2, ABCF3, ABCG2,
ABCG4, ABHD1, ABHD10, ABHD11, ABHD12, ABHD12B, ABHD13, ABHD14A, ABHD14A-ACY1, ABHD14B, ABHD15, ABHD16A, ABHD17A, ABHD17B, ABHD17C, ABHD18, ABHD2, ABHD3, ABHD4, ABHD5, ABHD6, ABHD8, ABI1, ABI2, ABITRAM,
ABL1, ABL2, ABLIM1, ABLIM2, ABR, ABRACL, ABRAXAS1, ABRAXAS2, ABT1, ABTB1, ABTB2, ABTB3, ACAA1, ACAA2, ACACA, ACACB, ACAD10, ACAD11, ACAD8, ACAD9, ACADL, ACADM, ACADS, ACADSB, ACADVL,
ACAN, ACAP1, ACAP2, ACAP3, ACAT1, ACAT2, ACBD3, ACBD4, ACBD5, ACBD6, ACBD7, ACCS, ACD, ACE, ACER2, ACER3, ACHE, ACIN1, ACKR2, ACLY, ACO1, ACO2, ACOT11, ACOT12, ACOT13,
ACOT2, ACOT4, ACOT6, ACOT7, ACOT8, ACOT9, ACOX1, ACOX3, ACOXL, ACP1, ACP2, ACP3, ACP5, ACP6, ACRBP, ACSBG1, ACSBG2, ACSF2, ACSF3, ACSL1, ACSL3, ACSL4, ACSL6, ACSM3, ACSS1,
ACSS2, ACSS3, ACTA1, ACTA2, ACTB, ACTG1, ACTL6A, ACTMAP, ACTN1, ACTN2, ACTN3, ACTN4, ACTR10, ACTR1A, ACTR1B, ACTR2, ACTR3, ACTR3B, ACTR3C, ACTR5, ACTR6, ACTR8, ACTRT3, ACVR1, ACVR1B,
ACVR1C, ACVR2A, ACVR2B, ACVRL1, ACY1, ACY3, ACYP1, ACYP2, ADA, ADA2, ADAM10, ADAM11, ADAM12, ADAM15, ADAM17, ADAM19, ADAM22, ADAM23, ADAM28, ADAM29, ADAM30, ADAM33, ADAM8, ADAM9, ADAMTS1,
ADAMTS10, ADAMTS12, ADAMTS14, ADAMTS15, ADAMTS16, ADAMTS17, ADAMTS18, ADAMTS19, ADAMTS2, ADAMTS20, ADAMTS3, ADAMTS4, ADAMTS5, ADAMTS6, ADAMTS7, ADAMTS9, ADAMTSL1, ADAMTSL3, ADAMTSL4, ADAMTSL5, ADAP1, ADAP2, ADAR, ADARB1, ADARB2,
ADAT1, ADAT2, ADAT3, ADCK1, ADCK2, ADCK5, ADCY1, ADCY10, ADCY2, ADCY3, ADCY4, ADCY5, ADCY6, ADCY7, ADCY8, ADCY9, ADCYAP1, ADCYAP1R1, ADD1, ADD2, ADD3, ADGB, ADGRA2, ADGRA3, ADGRB1,
ADGRB2, ADGRB3, ADGRD2, ADGRE2, ADGRE3, ADGRE5, ADGRF3, ADGRF4, ADGRG1, ADGRG3, ADGRG6, ADGRL1, ADGRL2, ADGRL3, ADGRL4, ADGRV1, ADH1B, ADH5, ADHFE1, ADI1, ADIPOQ, ADIPOR1, ADIPOR2, ADIRF, ADISSP,
ADK, ADM, ADM2, ADNP, ADNP2, ADO, ADORA2A, ADORA2B, ADPGK, ADPRH, ADPRHL1, ADPRM, ADPRS, ADRA1A, ADRA1D, ADRA2A, ADRA2B, ADRA2C, ADRB1, ADRM1, ADSL, ADSS1, ADSS2, ADTRP, AEBP1,
AEBP2, AEN, AFAP1, AFAP1L1, AFAP1L2, AFDN, AFF1, AFF2, AFF4, AFG1L, AFG2A, AFG2B, AFG3L2, AFMID, AFP, AFTPH, AGA, AGAP1, AGAP3, AGBL2, AGBL3, AGBL4, AGBL5, AGFG1, AGFG2,
AGK, AGL, AGMAT, AGO1, AGO2, AGO3, AGO4, AGPAT1, AGPAT2, AGPAT3, AGPAT4, AGPAT5, AGPS, AGRN, AGTPBP1, AGTR1, AGTRAP, AHCTF1, AHCY, AHCYL1, AHCYL2, AHDC1, AHI1, AHNAK, AHSA1,
AHSA2P, AHSP, AIDA, AIF1, AIF1L, AIFM1, AIFM2, AIG1, AIM2, AIMP1, AIMP2, AIP, AIPL1, AIRE, AIRIM, AJAP1, AJUBA, AK1, AK2, AK3, AK4, AK5, AK6, AK7, AK8,
AK9, AKAP1, AKAP10, AKAP11, AKAP12, AKAP13, AKAP14, AKAP17A, AKAP19, AKAP3, AKAP5, AKAP6, AKAP7, AKAP8, AKAP8L, AKAP9, AKIP1, AKIRIN1, AKIRIN2, AKNA, AKNAD1, AKR1A1, AKR1B1, AKR1C3, AKR1D1,
AKR1E2, AKR7A2, AKT1, AKT1S1, AKT2, AKT3, AKTIP, ALAD, ALAS1, ALCAM, ALDH16A1, ALDH18A1, ALDH1A2, ALDH1B1, ALDH1L2, ALDH2, ALDH3A1, ALDH3A2, ALDH3B1, ALDH3B2, ALDH4A1, ALDH5A1, ALDH6A1, ALDH7A1, ALDH9A1,
ALDOA, ALDOC, ALG1, ALG10, ALG10B, ALG11, ALG12, ALG13, ALG14, ALG2, ALG3, ALG5, ALG6, ALG8, ALG9, ALK, ALKAL1, ALKAL2, ALKBH1, ALKBH2, ALKBH3, ALKBH4, ALKBH5, ALKBH6, ALKBH7,
ALKBH8, ALLC, ALMS1, ALOX12, ALOX12B, ALOX15, ALOX15B, ALOX5, ALOXE3, ALPK1, ALPK2, ALPL, ALS2, ALS2CL, ALX1, ALX3, ALX4, ALYREF, AMACR, AMBRA1, AMD1, AMDHD1, AMDHD2, AMER1, AMER3,
AMFR, AMHR2, AMIGO1, AMIGO2, AMIGO3, AMMECR1, AMMECR1L, AMN, AMN1, AMOT, AMOTL1, AMPD2, AMPD3, AMPH, AMT, AMZ1, AMZ2, ANAPC1, ANAPC10, ANAPC11, ANAPC13, ANAPC15, ANAPC16, ANAPC2, ANAPC4,
ANAPC5, ANAPC7, ANG, ANGEL1, ANGEL2, ANGPTL2, ANGPTL4, ANGPTL6, ANK1, ANK2, ANK3, ANKAR, ANKDD1A, ANKDD1B, ANKFY1, ANKH, ANKHD1, ANKHD1-EIF4EBP3, ANKIB1, ANKK1, ANKLE1, ANKLE2, ANKMY1, ANKMY2, ANKRA2,
ANKRD10, ANKRD11, ANKRD12, ANKRD13A, ANKRD13B, ANKRD13C, ANKRD13C-DT, ANKRD13D, ANKRD16, ANKRD17, ANKRD18A, ANKRD18B, ANKRD22, ANKRD23, ANKRD24, ANKRD26, ANKRD27, ANKRD28, ANKRD29, ANKRD31, ANKRD33B, ANKRD34A, ANKRD34B, ANKRD35, ANKRD36,
ANKRD36B, ANKRD36C, ANKRD37, ANKRD39, ANKRD40, ANKRD40CL, ANKRD42, ANKRD44, ANKRD45, ANKRD46, ANKRD49, ANKRD50, ANKRD52, ANKRD53, ANKRD54, ANKRD55, ANKRD6, ANKRD60, ANKRD63, ANKRD65, ANKRD7, ANKRD9, ANKS1A, ANKS1B, ANKS3,
ANKS6, ANKUB1, ANKZF1, ANLN, ANO10, ANO2, ANO3, ANO4, ANO5, ANO6, ANO7, ANO8, ANO9, ANOS1, ANP32A, ANP32B, ANP32E, ANPEP, ANTKMT, ANTXR1, ANTXR2, ANTXRL, ANXA11, ANXA2, ANXA2R,
ANXA4, ANXA5, ANXA6, ANXA7, ANXA9, AOPEP, AOX1, AP1AR, AP1B1, AP1G1, AP1G2, AP1M1, AP1M2, AP1S1, AP1S2, AP1S3, AP2A1, AP2A2, AP2B1, AP2M1, AP2S1, AP3B1, AP3B2, AP3D1, AP3M1,
AP3M2, AP3S1, AP3S2, AP4B1, AP4E1, AP4M1, AP4S1, AP5B1, AP5M1, AP5S1, AP5Z1, APAF1, APBA1, APBA2, APBA3, APBB1, APBB1IP, APBB2, APBB3, APC, APC2, APCDD1, APCDD1L, APEH, APELA,
APEX1, APEX2, APH1A, APH1B, API5, APIP, APLF, APLN, APLNR, APLP1, APLP2, APMAP, APOA1, APOA2, APOA5, APOB, APOBEC3B, APOBEC3C, APOBEC3D, APOBEC3F, APOBEC3G, APOBR, APOC1, APOC4, APOD,
APOE, APOL1, APOL2, APOL3, APOL4, APOL6, APOLD1, APOM, APOO, APOOL, APP, APPBP2, APPL1, APPL2, APRT, APTX, AQP1, AQP10, AQP11, AQP3, AQP4, AQP5, AQP7, AQR, AR,
ARAF, ARAP1, ARAP2, ARAP3, ARB2A, ARC, ARCN1, AREG, AREL1, ARF1, ARF3, ARF4, ARF5, ARF6, ARFGAP1, ARFGAP2, ARFGAP3, ARFGEF1, ARFGEF2, ARFGEF3, ARFIP1, ARFIP2, ARFRP1, ARG2, ARGLU1,
ARHGAP1, ARHGAP10, ARHGAP11A, ARHGAP11B, ARHGAP12, ARHGAP15, ARHGAP17, ARHGAP18, ARHGAP19, ARHGAP20, ARHGAP21, ARHGAP22, ARHGAP23, ARHGAP24, ARHGAP25, ARHGAP26, ARHGAP27, ARHGAP28, ARHGAP31, ARHGAP32, ARHGAP36, ARHGAP4, ARHGAP40, ARHGAP42, ARHGAP44,
ARHGAP45, ARHGAP5, ARHGAP6, ARHGAP8, ARHGAP9, ARHGDIA, ARHGDIB, ARHGEF1, ARHGEF10, ARHGEF10L, ARHGEF11, ARHGEF12, ARHGEF16, ARHGEF17, ARHGEF18, ARHGEF19, ARHGEF2, ARHGEF25, ARHGEF26, ARHGEF28, ARHGEF3, ARHGEF37, ARHGEF39, ARHGEF4, ARHGEF40,
ARHGEF6, ARHGEF7, ARHGEF9, ARID1A, ARID1B, ARID2, ARID3A, ARID3B, ARID3C, ARID4A, ARID4B, ARID5A, ARID5B, ARIH1, ARIH2, ARIH2OS, ARK2N, ARL1, ARL10, ARL13B, ARL14EP, ARL14EPL, ARL15, ARL16, ARL2,
ARL2-SNX15, ARL2BP, ARL3, ARL4A, ARL4C, ARL4D, ARL5A, ARL5B, ARL6, ARL6IP1, ARL6IP4, ARL6IP5, ARL6IP6, ARL8A, ARL8B, ARMC1, ARMC10, ARMC2, ARMC3, ARMC5, ARMC6, ARMC7, ARMC8, ARMC9, ARMCX1,
ARMCX2, ARMCX4, ARMH1, ARMH2, ARMH3, ARMH4, ARNT, ARNT2, ARPC1A, ARPC1B, ARPC2, ARPC3, ARPC4, ARPC4-TTLL3, ARPC5, ARPC5L, ARPIN, ARPIN-AP3S2, ARPP19, ARRB1, ARRB2, ARRDC1, ARRDC2, ARRDC3, ARRDC4,
ARSA, ARSD, ARSG, ARSI, ARSJ, ARSK, ART1, ART5, ARV1, ARVCF, ARX, AS3MT, ASAH1, ASAH2B, ASAP1, ASAP2, ASAP3, ASB1, ASB13, ASB16, ASB3, ASB6, ASB7, ASB8, ASCC1,
ASCC2, ASCC3, ASCL1, ASCL2, ASCL5, ASDURF, ASF1A, ASF1B, ASGR1, ASH1L, ASH2L, ASIC1, ASIC2, ASIC3, ASIC4, ASL, ASMTL, ASNS, ASNSD1, ASPG, ASPH, ASPHD1, ASPHD2, ASPM, ASPNAT,
ASPRV1, ASPSCR1, ASRGL1, ASS1, ASTE1, ASTN1, ASTN2, ASXL1, ASXL2, ASXL3, ATAD1, ATAD2, ATAD2B, ATAD3A, ATAD3B, ATAD5, ATAT1, ATE1, ATF1, ATF2, ATF3, ATF4, ATF5, ATF6, ATF6B,
ATF7, ATF7-NPFF, ATF7IP, ATF7IP2, ATG10, ATG101, ATG12, ATG13, ATG14, ATG16L1, ATG16L2, ATG2A, ATG2B, ATG3, ATG4A, ATG4B, ATG4C, ATG4D, ATG5, ATG7, ATG9A, ATIC, ATL1, ATL2, ATL3,
ATM, ATMIN, ATN1, ATOH1, ATOH7, ATOSA, ATOSB, ATOX1, ATP10A, ATP10D, ATP11A, ATP11B, ATP11C, ATP13A1, ATP13A2, ATP13A3, ATP13A4, ATP1A1, ATP1A2, ATP1A3, ATP1A4, ATP1B1, ATP1B2, ATP1B3, ATP23,
ATP2A2, ATP2A3, ATP2B1, ATP2B2, ATP2B3, ATP2B4, ATP2C1, ATP2C2, ATP4A, ATP5F1A, ATP5F1B, ATP5F1C, ATP5F1D, ATP5F1E, ATP5IF1, ATP5MC1, ATP5MC2, ATP5MC3, ATP5ME, ATP5MF, ATP5MF-PTCD1, ATP5MG, ATP5MJ, ATP5MK, ATP5PB,
ATP5PD, ATP5PF, ATP5PO, ATP6AP1, ATP6AP1L, ATP6AP2, ATP6V0A1, ATP6V0A2, ATP6V0A4, ATP6V0B, ATP6V0C, ATP6V0D1, ATP6V0E1, ATP6V0E2, ATP6V1A, ATP6V1B2, ATP6V1C1, ATP6V1C2, ATP6V1D, ATP6V1E1, ATP6V1E2, ATP6V1F, ATP6V1G1, ATP6V1G2, ATP6V1G2-DDX39B,
ATP6V1H, ATP7A, ATP7B, ATP8A1, ATP8A2, ATP8B1, ATP8B2, ATP8B3, ATP8B4, ATP9A, ATP9B, ATPAF1, ATPAF2, ATPSCKMT, ATR, ATRAID, ATRIP, ATRN, ATRNL1, ATRX, ATXN1, ATXN10, ATXN1L, ATXN2, ATXN2L,
ATXN3, ATXN7, ATXN7L1, ATXN7L2, ATXN7L3, ATXN7L3B, AUH, AUNIP, AUP1, AURKA, AURKAIP1, AURKB, AUTS2, AVEN, AVL9, AVPI1, AVPR1A, AVPR1B, AXDND1, AXIN1, AXIN2, AXL, AZGP1, AZI2, AZIN1,
AZIN2, AZU1, B2M, B3GALNT1, B3GALNT2, B3GALT4, B3GALT5, B3GALT6, B3GAT1, B3GAT2, B3GAT3, B3GLCT, B3GNT2, B3GNT3, B3GNT4, B3GNT5, B3GNT7, B3GNT9, B4GALNT1, B4GALNT2, B4GALNT3, B4GALNT4, B4GALT1, B4GALT2, B4GALT3,
B4GALT4, B4GALT5, B4GALT6, B4GALT7, B4GAT1, B9D1, B9D2, BAALC, BABAM1, BABAM2, BACE1, BACE2, BACH1, BACH2, BAD, BAG1, BAG2, BAG3, BAG4, BAG5, BAG6, BAHCC1, BAHD1, BAIAP2, BAIAP2L1,
BAIAP2L2, BAIAP3, BAK1, BAMBI, BANF1, BANK1, BANP, BAP1, BAP18, BARD1, BARHL1, BARHL2, BARX1, BARX2, BASP1, BATF3, BAX, BAZ1A, BAZ1B, BAZ2A, BAZ2B, BBC3, BBIP1, BBLN, BBOF1,
BBOX1, BBS1, BBS10, BBS12, BBS2, BBS4, BBS7, BBS9, BBX, BCAM, BCAP29, BCAP31, BCAR1, BCAR3, BCAS2, BCAS3, BCAS4, BCAT1, BCAT2, BCCIP, BCDIN3D, BCHE, BCKDHA, BCKDHB, BCKDK,
BCL10, BCL11A, BCL11B, BCL2, BCL2L1, BCL2L11, BCL2L12, BCL2L13, BCL2L2, BCL3, BCL6, BCL6B, BCL7A, BCL7B, BCL7C, BCL9, BCL9L, BCLAF1, BCO1, BCO2, BCOR, BCORL1, BCR, BCS1L, BDH1,
BDKRB2, BDNF, BDP1, BEAN1, BECN1, BEGAIN, BEND3, BEND4, BEND5, BEND6, BEND7, BEST2, BEST3, BET1, BET1L, BEX3, BEX4, BFAR, BFSP1, BHLHA15, BHLHA9, BHLHE22, BHLHE23, BHLHE40, BHLHE41,
BHMT, BICC1, BICD1, BICD2, BICDL1, BICDL2, BICRA, BICRAL, BID, BIK, BIN1, BIN3, BIRC2, BIRC3, BIRC5, BIRC6, BIRC7, BIVM, BIVM-ERCC5, BKGD, BLCAP, BLM, BLMH, BLOC1S1, BLOC1S2,
BLOC1S3, BLOC1S4, BLOC1S5, BLOC1S5-TXNDC5, BLOC1S6, BLTP1, BLTP2, BLTP3A, BLTP3B, BLVRA, BLVRB, BLZF1, BMAL2, BMERB1, BMF, BMI1, BMP1, BMP2, BMP2K, BMP3, BMP4, BMP6, BMP7, BMP8A, BMP8B,
BMPER, BMPR1A, BMPR1B, BMPR2, BMS1, BNC1, BNC2, BNIP1, BNIP2, BNIP3, BNIP3L, BNIPL, BOC, BOD1, BOD1L1, BOLA1, BOLA3, BOLL, BOP1, BORA, BORCS5, BORCS6, BORCS7, BORCS7-ASMT, BORCS8,
BPGM, BPHL, BPNT1, BPNT2, BPTF, BRAF, BRAP, BRAT1, BRCA1, BRCA2, BRCC3, BRD1, BRD10, BRD2, BRD3, BRD3OS, BRD4, BRD7, BRD8, BRD9, BRF1, BRF2, BRI3, BRI3BP, BRICD5,
BRINP1, BRINP2, BRINP3, BRIP1, BRIX1, BRK1, BRME1, BRMS1, BRMS1L, BROX, BRPF1, BRPF3, BRSK1, BRSK2, BRWD1, BRWD3, BSCL2, BSDC1, BSG, BSN, BSND, BSPRY, BST2, BSX, BTAF1,
BTBD1, BTBD10, BTBD16, BTBD17, BTBD19, BTBD2, BTBD3, BTBD6, BTBD7, BTBD8, BTBD9, BTC, BTD, BTF3, BTF3L4, BTG1, BTG2, BTG3, BTG4, BTK, BTN2A1, BTN2A2, BTN3A1, BTN3A2, BTN3A3,
BTNL9, BTRC, BUB1, BUB1B, BUB3, BUD13, BUD23, BUD31, BYSL, BZW1, BZW2, C10orf143, C10orf53, C10orf67, C10orf71, C11orf21, C11orf24, C11orf52, C11orf65, C11orf68, C11orf71, C11orf87, C11orf91, C11orf96, C11orf97,
C11orf98, C12orf42, C12orf43, C12orf57, C12orf60, C12orf76, C14orf119, C14orf132, C14orf39, C14orf93, C15orf40, C15orf61, C16orf46, C16orf86, C16orf95, C17orf100, C17orf107, C17orf113, C17orf58, C17orf67, C17orf75, C18orf21, C18orf32, C18orf54, C19orf12,
C19orf25, C19orf33, C19orf38, C19orf44, C19orf47, C19orf48P, C19orf53, C19orf67, C19orf73, C19orf81, C19orf84, C19orf85, C1D, C1GALT1, C1GALT1C1, C1GALT1C1L, C1orf105, C1orf116, C1orf122, C1orf141, C1orf159, C1orf167, C1orf174, C1orf198, C1orf21,
C1orf210, C1orf216, C1orf232, C1orf35, C1orf50, C1orf52, C1orf53, C1orf56, C1orf74, C1orf87, C1orf94, C1QBP, C1QL1, C1QL2, C1QL4, C1QTNF1, C1QTNF12, C1QTNF2, C1QTNF5, C1QTNF6, C1QTNF9B, C1R, C1RL, C1S, C2,
C20orf96, C21orf58, C21orf91, C22orf23, C22orf39, C22orf46P, C2CD2, C2CD2L, C2CD3, C2CD4B, C2CD4C, C2CD5, C2orf15, C2orf42, C2orf68, C2orf69, C2orf72, C2orf76, C2orf81, C2orf92, C3, C3AR1, C3orf18, C3orf38, C3orf52,
C3orf70, C3orf80, C3orf86P, C4orf33, C4orf36, C4orf46, C4orf51, C5, C5AR1, C5orf15, C5orf22, C5orf24, C5orf34, C5orf46, C5orf47, C5orf63, C5orf67, C6orf118, C6orf120, C6orf132, C6orf136, C6orf141, C6orf15, C6orf47, C6orf52,
C6orf58, C6orf62, C7orf25, C8G, C8orf33, C8orf34, C8orf44, C8orf48, C8orf58, C8orf76, C8orf82, C8orf88, C9, C9orf40, C9orf43, C9orf72, C9orf78, C9orf85, CA1, CA10, CA11, CA13, CA14, CA2, CA4,
CA6, CA7, CA8, CA9, CAAP1, CAB39, CAB39L, CABCOCO1, CABIN1, CABLES1, CABLES2, CABP1, CABP7, CABYR, CACFD1, CACHD1, CACNA1A, CACNA1D, CACNA1E, CACNA1G, CACNA1H, CACNA1S, CACNA2D1, CACNA2D3, CACNA2D4,
CACNB1, CACNB2, CACNB3, CACNB4, CACNG2, CACNG4, CACNG5, CACNG6, CACNG7, CACNG8, CACTIN, CACUL1, CACYBP, CAD, CADM1, CADM2, CADM3, CADM4, CADPS, CADPS2, CAGE1, CALB1, CALB2, CALCA, CALCB,
CALCOCO1, CALCOCO2, CALCR, CALCRL, CALD1, CALHM1, CALHM2, CALHM3, CALHM5, CALHM6, CALM1, CALM2, CALM3, CALML4, CALR, CALR3, CALU, CAMK1, CAMK1D, CAMK2A, CAMK2B, CAMK2D, CAMK2G, CAMK2N1, CAMK2N2,
CAMK4, CAMKK1, CAMKK2, CAMKMT, CAMLG, CAMSAP1, CAMSAP2, CAMTA1, CAMTA2, CAND1, CAND2, CANT1, CANX, CAP1, CAP2, CAPG, CAPN1, CAPN10, CAPN12, CAPN14, CAPN15, CAPN2, CAPN3, CAPN5, CAPN7,
CAPNS1, CAPRIN1, CAPRIN2, CAPS2, CAPZA1, CAPZA2, CAPZB, CARD10, CARD11, CARD14, CARD19, CARD6, CARD8, CARD9, CARF, CARHSP1, CARINH, CARM1, CARMIL1, CARMIL2, CARMIL3, CARNMT1, CARNS1, CARS1, CARS2,
CASC3, CASK, CASKIN1, CASKIN2, CASP10, CASP2, CASP3, CASP4, CASP6, CASP7, CASP8, CASP9, CASR, CASS4, CAST, CASTOR1, CASTOR3P, CASZ1, CAT, CATIP, CATSPER1, CATSPER4, CATSPERD, CATSPERE, CATSPERG,
CATSPERH, CATSPERQ, CATSPERZ, CAV1, CAV2, CAVIN1, CAVIN2, CAVIN3, CBARP, CBFA2T2, CBFA2T3, CBFB, CBL, CBLB, CBLC, CBLIF, CBLL1, CBLN1, CBLN3, CBR1, CBR3, CBR4, CBX1, CBX2, CBX3,
CBX4, CBX5, CBX6, CBX7, CBX8, CBY1, CC2D1A, CC2D1B, CC2D2A, CC2D2B, CCAR1, CCAR2, CCBE1, CCDC102A, CCDC102B, CCDC106, CCDC107, CCDC110, CCDC112, CCDC116, CCDC117, CCDC12, CCDC120, CCDC121, CCDC122,
CCDC124, CCDC125, CCDC126, CCDC127, CCDC13, CCDC134, CCDC136, CCDC137, CCDC138, CCDC14, CCDC141, CCDC142, CCDC144NL, CCDC146, CCDC148, CCDC15, CCDC150, CCDC152, CCDC157, CCDC159, CCDC160, CCDC163, CCDC167, CCDC169, CCDC170,
CCDC171, CCDC174, CCDC175, CCDC177, CCDC178, CCDC18, CCDC180, CCDC181, CCDC183, CCDC184, CCDC185, CCDC186, CCDC190, CCDC191, CCDC192, CCDC194, CCDC196, CCDC22, CCDC24, CCDC25, CCDC27, CCDC28A, CCDC28A-AS1, CCDC28B, CCDC3,
CCDC30, CCDC32, CCDC33, CCDC34, CCDC38, CCDC39, CCDC40, CCDC42, CCDC43, CCDC47, CCDC50, CCDC51, CCDC57, CCDC59, CCDC6, CCDC61, CCDC62, CCDC63, CCDC66, CCDC69, CCDC7, CCDC71, CCDC71L, CCDC77, CCDC78,
CCDC8, CCDC82, CCDC83, CCDC85A, CCDC85B, CCDC85C, CCDC86, CCDC87, CCDC88A, CCDC88B, CCDC88C, CCDC9, CCDC90B, CCDC91, CCDC92, CCDC93, CCDC97, CCDC9B, CCER2, CCHCR1, CCKBR, CCL2, CCL24, CCL26, CCL27,
CCL3, CCM2, CCM2L, CCN1, CCN2, CCN3, CCN6, CCNA1, CCNA2, CCNB1, CCNB1IP1, CCNB2, CCNC, CCND1, CCND2, CCND3, CCNDBP1, CCNE1, CCNE2, CCNF, CCNG1, CCNG2, CCNH, CCNI, CCNI2,
CCNJ, CCNJL, CCNK, CCNL1, CCNL2, CCNO, CCNQ, CCNT1, CCNT2, CCNY, CCNYL1, CCP110, CCPG1, CCR10, CCR7, CCRL2, CCS, CCSAP, CCSER1, CCSER2, CCT2, CCT3, CCT4, CCT5, CCT6A,
CCT6B, CCT7, CCT8, CCZ1, CCZ1B, CD109, CD151, CD163L1, CD164, CD200, CD209, CD22, CD226, CD24, CD247, CD248, CD27, CD274, CD276, CD2AP, CD2BP2, CD300LG, CD302, CD320, CD3D,
CD3G, CD4, CD40, CD44, CD46, CD47, CD52, CD53, CD55, CD58, CD59, CD63, CD72, CD74, CD80, CD81, CD82, CD83, CD8A, CD9, CD99, CD99L2, CDA, CDADC1, CDAN1,
CDC123, CDC14A, CDC14B, CDC16, CDC20, CDC20B, CDC23, CDC25A, CDC25B, CDC25C, CDC26, CDC27, CDC34, CDC37, CDC37L1, CDC40, CDC42, CDC42BPA, CDC42BPB, CDC42BPG, CDC42EP1, CDC42EP2, CDC42EP3, CDC42EP4, CDC42EP5,
CDC42SE1, CDC42SE2, CDC45, CDC50A, CDC5L, CDC6, CDC7, CDC73, CDCA2, CDCA3, CDCA4, CDCA5, CDCA7, CDCA7L, CDCA8, CDCP1, CDH1, CDH10, CDH13, CDH17, CDH2, CDH20, CDH22, CDH23, CDH24,
CDH4, CDH6, CDH8, CDH9, CDHR1, CDHR2, CDHR3, CDIN1, CDIP1, CDIPT, CDK1, CDK10, CDK11A, CDK11B, CDK12, CDK13, CDK14, CDK17, CDK18, CDK19, CDK2, CDK20, CDK2AP1, CDK2AP2, CDK4,
CDK5, CDK5R1, CDK5R2, CDK5RAP1, CDK5RAP2, CDK5RAP3, CDK6, CDK7, CDK8, CDK9, CDKAL1, CDKL1, CDKL2, CDKL3, CDKL5, CDKN1A, CDKN1B, CDKN1C, CDKN2A, CDKN2AIP, CDKN2B, CDKN2C, CDKN2D, CDKN3, CDNF,
CDO1, CDON, CDPF1, CDR2, CDR2L, CDS1, CDS2, CDT1, CDV3, CDX1, CDX2, CDX4, CDYL, CDYL2, CEACAM21, CEACAM3, CEACAM7, CEBPA, CEBPB, CEBPE, CEBPG, CEBPZ, CEBPZOS, CECR2, CEL,
CELA2A, CELA3A, CELF1, CELF2, CELF3, CELF4, CELF5, CELF6, CELSR1, CELSR2, CELSR3, CEMIP, CEMIP2, CEMP1, CENATAC, CEND1, CENPA, CENPB, CENPBD1P, CENPC, CENPE, CENPF, CENPH, CENPI, CENPK,
CENPL, CENPM, CENPN, CENPO, CENPP, CENPQ, CENPS, CENPS-CORT, CENPT, CENPU, CENPV, CENPW, CENPX, CEP104, CEP112, CEP120, CEP126, CEP128, CEP131, CEP135, CEP15, CEP152, CEP162, CEP164, CEP170,
CEP170B, CEP19, CEP192, CEP20, CEP250, CEP290, CEP295, CEP350, CEP41, CEP43, CEP44, CEP55, CEP57, CEP57L1, CEP63, CEP68, CEP70, CEP72, CEP76, CEP78, CEP83, CEP85, CEP85L, CEP89, CEP95,
CEP97, CEPT1, CERCAM, CERK, CERKL, CERS1, CERS2, CERS4, CERS5, CERS6, CERT1, CES2, CES3, CES4A, CETN2, CETN3, CFAP100, CFAP119, CFAP126, CFAP141, CFAP144, CFAP184, CFAP20, CFAP206, CFAP20DC,
CFAP210, CFAP221, CFAP251, CFAP263, CFAP276, CFAP298, CFAP298-TCP10L, CFAP299, CFAP300, CFAP36, CFAP410, CFAP418, CFAP43, CFAP45, CFAP46, CFAP52, CFAP53, CFAP54, CFAP57, CFAP58, CFAP61, CFAP68, CFAP69, CFAP70, CFAP73,
CFAP74, CFAP77, CFAP90, CFAP91, CFAP92, CFAP96, CFAP97, CFAP97D1, CFAP99, CFB, CFD, CFDP1, CFH, CFL1, CFL2, CFLAR, CFP, CGAS, CGB1, CGB2, CGGBP1, CGN, CGNL1, CGREF1, CGRRF1,
CH25H, CHAC1, CHAC2, CHAD, CHADL, CHAF1A, CHAF1B, CHAMP1, CHAT, CHCHD1, CHCHD10, CHCHD2, CHCHD3, CHCHD4, CHCHD5, CHCHD6, CHCHD7, CHCT1, CHD1, CHD1L, CHD2, CHD3, CHD4, CHD5, CHD6,
CHD7, CHD8, CHD9, CHDH, CHEK1, CHEK2, CHERP, CHFR, CHGA, CHGB, CHIC1, CHIC2, CHID1, CHIT1, CHKA, CHKB, CHKB-CPT1B, CHL1, CHLSN, CHM, CHML, CHMP1A, CHMP1B, CHMP2A, CHMP2B,
CHMP3, CHMP4A, CHMP4B, CHMP4C, CHMP5, CHMP6, CHMP7, CHN1, CHN2, CHORDC1, CHP1, CHPF, CHPF2, CHPT1, CHRAC1, CHRD, CHRDL1, CHRDL2, CHRM1, CHRM2, CHRM3, CHRNA1, CHRNA5, CHRNB2, CHRNB4,
CHRND, CHST1, CHST10, CHST11, CHST12, CHST13, CHST14, CHST15, CHST2, CHST3, CHST6, CHST7, CHST8, CHST9, CHSY1, CHSY3, CHTF18, CHTF8, CHTOP, CHUK, CHURC1, CHURC1-FNTB, CIAO1, CIAO2A, CIAO2B,
CIAO3, CIAPIN1, CIART, CIB1, CIB2, CIBAR1, CIC, CIDEA, CILK1, CILP, CILP2, CIMAP1C, CIMAP1D, CIMAP3, CIMIP5, CIMIP6, CINP, CIP2A, CIPC, CIRBP, CIRSR, CISD1, CISD2, CISD3, CISH,
CIT, CITED1, CITED2, CITED4, CIZ1, CKAP2, CKAP2L, CKAP4, CKAP5, CKB, CKLF, CKLF-CMTM1, CKM, CKMT2, CKS1B, CKS2, CLASP1, CLASP2, CLASRP, CLBA1, CLCC1, CLCF1, CLCN2, CLCN3, CLCN4,
CLCN5, CLCN6, CLCN7, CLCNKB, CLDN1, CLDN11, CLDN12, CLDN15, CLDN16, CLDN19, CLDN23, CLDN3, CLDN4, CLDN5, CLDN6, CLDN7, CLDN9, CLDND1, CLDND2, CLEC11A, CLEC14A, CLEC16A, CLEC1A, CLEC20A, CLEC2B,
CLEC2L, CLHC1, CLIC1, CLIC4, CLIC5, CLIC6, CLINT1, CLIP1, CLIP2, CLK1, CLK2, CLK3, CLK4, CLMP, CLN3, CLN5, CLN6, CLN8, CLNS1A, CLOCK, CLP1, CLPB, CLPP, CLPS, CLPSL2,
CLPTM1, CLPTM1L, CLPX, CLSPN, CLSTN1, CLSTN2, CLSTN3, CLTA, CLTB, CLTC, CLTCL1, CLU, CLUH, CLUL1, CLVS2, CLXN, CLYBL, CMBL, CMC1, CMC2, CMC4, CMIP, CMKLR1, CMKLR2, CMPK1,
CMPK2, CMSS1, CMTM2, CMTM3, CMTM4, CMTM5, CMTM6, CMTM7, CMTM8, CMTR1, CMTR2, CMYA5, CNBD2, CNBP, CNDP2, CNEP1R1, CNFN, CNGA1, CNGA4, CNIH1, CNIH2, CNIH3, CNIH4, CNKSR1, CNKSR2,
CNKSR3, CNMD, CNN1, CNN2, CNN3, CNNM2, CNNM3, CNNM4, CNOT1, CNOT10, CNOT11, CNOT12, CNOT2, CNOT3, CNOT4, CNOT6, CNOT6L, CNOT7, CNOT8, CNOT9, CNP, CNPPD1, CNPY1, CNPY2, CNPY3,
CNPY4, CNR1, CNRIP1, CNST, CNTD1, CNTFR, CNTLN, CNTN1, CNTN2, CNTN4, CNTN5, CNTNAP1, CNTNAP2, CNTNAP5, CNTRL, CNTROB, COA1, COA3, COA4, COA5, COA6, COA7, COA8, COASY, COBL,
COBLL1, COCH, COG1, COG2, COG3, COG4, COG5, COG6, COG7, COG8, COIL, COL11A1, COL11A2, COL12A1, COL13A1, COL15A1, COL16A1, COL18A1, COL19A1, COL1A1, COL1A2, COL21A1, COL22A1, COL23A1, COL24A1,
COL25A1, COL26A1, COL27A1, COL2A1, COL4A1, COL4A2, COL4A3, COL4A4, COL4A5, COL4A6, COL5A1, COL5A3, COL6A1, COL6A2, COL6A5, COL8A1, COL8A2, COL9A1, COL9A2, COL9A3, COLEC11, COLEC12, COLGALT1, COLGALT2, COMMD1,
COMMD10, COMMD2, COMMD3, COMMD3-BMI1, COMMD4, COMMD5, COMMD6, COMMD7, COMMD8, COMMD9, COMP, COMT, COMTD1, COP1, COPA, COPB1, COPB2, COPE, COPG1, COPG2, COPRS, COPS2, COPS3, COPS4, COPS5,
COPS6, COPS7A, COPS7B, COPS8, COPS9, COPZ1, COQ10A, COQ10B, COQ2, COQ3, COQ4, COQ5, COQ6, COQ7, COQ8A, COQ8B, COQ9, CORO1A, CORO1B, CORO1C, CORO2A, CORO2B, CORO6, CORO7, CORO7-PAM16,
COTL1, COX10, COX11, COX14, COX15, COX16, COX17, COX18, COX19, COX20, COX4I1, COX5A, COX5B, COX6A1, COX6B1, COX6B2, COX6C, COX7A2, COX7A2L, COX7B, COX7C, COX8A, COXFA4, COXFA4L2, COXFA4L3,
CP, CPA1, CPA6, CPAMD8, CPAP, CPD, CPE, CPEB1, CPEB2, CPEB3, CPEB4, CPED1, CPLANE1, CPLANE2, CPLX1, CPLX2, CPM, CPN1, CPN2, CPNE1, CPNE2, CPNE3, CPNE5, CPNE7, CPNE8,
CPNE9, CPOX, CPPED1, CPQ, CPS1, CPSF1, CPSF2, CPSF3, CPSF4, CPSF4L, CPSF6, CPSF7, CPT1A, CPT1C, CPT2, CPTP, CPVL, CPXM1, CPZ, CR1, CR1L, CR2, CRABP1, CRABP2, CRACD,
CRACDL, CRACR2A, CRACR2B, CRADD, CRAMP1, CRAT, CRB1, CRB2, CRB3, CRBN, CRCP, CREB1, CREB3, CREB3L2, CREB3L4, CREB5, CREBBP, CREBL2, CREBRF, CREBZF, CREG1, CREG2, CRELD1, CRELD2, CREM,
CRHR1, CRIM1, CRIP1, CRIP2, CRIP3, CRIPAK, CRIPT, CRISP1, CRISP2, CRISPLD1, CRISPLD2, CRK, CRKL, CRLF1, CRLF3, CRLS1, CRNKL1, CROCC, CROT, CRPPA, CRTAC1, CRTAP, CRTC1, CRTC2, CRTC3,
CRY1, CRY2, CRYAB, CRYBA2, CRYBG1, CRYBG2, CRYBG3, CRYGD, CRYL1, CRYZ, CRYZL1, CS, CSAD, CSAG1, CSDE1, CSE1L, CSF1, CSF2RA, CSF2RB, CSF3R, CSGALNACT1, CSGALNACT2, CSH2, CSK, CSKMT,
CSMD1, CSMD2, CSMD3, CSNK1A1, CSNK1D, CSNK1E, CSNK1G1, CSNK1G2, CSNK1G3, CSNK2A1, CSNK2A2, CSNK2B, CSPG4, CSPG5, CSPP1, CSRNP1, CSRNP2, CSRNP3, CSRP1, CSRP2, CST3, CST6, CST9, CSTB, CSTF1,
CSTF2, CSTF2T, CSTF3, CSTPP1, CT62, CTBP1, CTBP2, CTBS, CTC1, CTCF, CTCFL, CTDNEP1, CTDP1, CTDSP1, CTDSP2, CTDSPL, CTDSPL2, CTF1, CTH, CTHRC1, CTIF, CTNNA1, CTNNAL1, CTNNB1, CTNNBIP1,
CTNNBL1, CTNND1, CTNND2, CTNS, CTPS1, CTPS2, CTR9, CTSA, CTSB, CTSC, CTSD, CTSF, CTSH, CTSL, CTSO, CTSV, CTSZ, CTTN, CTTNBP2, CTTNBP2NL, CTU1, CTU2, CTXN1, CTXN2, CTXND1,
CUEDC1, CUEDC2, CUL1, CUL2, CUL3, CUL4A, CUL4B, CUL5, CUL7, CUL9, CUTA, CUTC, CUX1, CUX2, CWC15, CWC22, CWC25, CWC27, CWF19L1, CWF19L2, CWH43, CX3CL1, CXADR, CXCL1, CXCL12,
CXCL14, CXCL16, CXCL2, CXCL3, CXCL5, CXCL6, CXCR1, CXCR4, CXorf38, CXorf58, CXXC1, CXXC4, CXXC5, CYB561, CYB561A3, CYB561D1, CYB561D2, CYB5A, CYB5B, CYB5D1, CYB5D2, CYB5R1, CYB5R2, CYB5R3, CYB5R4,
CYB5R5, CYBA, CYBC1, CYBRD1, CYC1, CYCS, CYFIP1, CYFIP2, CYGB, CYLD, CYP1A1, CYP1B1, CYP20A1, CYP24A1, CYP26A1, CYP26B1, CYP26C1, CYP27A1, CYP27C1, CYP2J2, CYP2R1, CYP2S1, CYP2U1, CYP2W1, CYP39A1,
CYP3A5, CYP46A1, CYP4F12, CYP4F2, CYP4F3, CYP4V2, CYP51A1, CYP7B1, CYREN, CYRIA, CYRIB, CYSRT1, CYSTM1, CYTH1, CYTH2, CYTH3, CYTIP, CYTL1, CYYR1, CZIB, D2HGDH, DAAM1, DAAM2, DAB1, DAB2,
DACH1, DACH2, DACT2, DACT3, DAD1, DAG1, DAGLA, DAGLB, DALRD3, DAND5, DAO, DAP, DAP3, DAPK1, DAPK2, DAPK3, DARS1, DARS2, DAW1, DAXX, DAZAP1, DAZAP2, DBF4, DBF4B, DBI,
DBN1, DBNDD1, DBNDD2, DBNL, DBP, DBR1, DBT, DBX2, DCAF1, DCAF10, DCAF11, DCAF12, DCAF12L2, DCAF13, DCAF15, DCAF16, DCAF17, DCAF4, DCAF5, DCAF6, DCAF7, DCAF8, DCAKD, DCBLD1, DCBLD2,
DCC, DCD, DCDC2, DCDC2C, DCHS1, DCHS2, DCK, DCLK1, DCLK2, DCLK3, DCLRE1A, DCLRE1B, DCLRE1C, DCP1A, DCP1B, DCP2, DCPH1, DCPS, DCTD, DCTN1, DCTN2, DCTN3, DCTN4, DCTN5, DCTN6,
DCTPP1, DCUN1D1, DCUN1D2, DCUN1D3, DCUN1D4, DCUN1D5, DCXR, DDA1, DDAH1, DDAH2, DDB1, DDB2, DDHD1, DDHD2, DDI2, DDIAS, DDIT3, DDIT4, DDIT4L, DDN, DDOST, DDR1, DDR2, DDRGK1, DDX1,
DDX10, DDX11, DDX17, DDX18, DDX19A, DDX19B, DDX20, DDX21, DDX23, DDX24, DDX25, DDX27, DDX28, DDX31, DDX39A, DDX39B, DDX3X, DDX3Y, DDX41, DDX42, DDX46, DDX47, DDX49, DDX5, DDX50,
DDX51, DDX52, DDX54, DDX55, DDX56, DDX59, DDX6, DDX60, DDX60L, DEAF1, DECR1, DECR2, DEDD, DEDD2, DEF6, DEF8, DEFB133, DEGS1, DEGS2, DEK, DELE1, DENND10, DENND11, DENND1A, DENND1B,
DENND2A, DENND2B, DENND2C, DENND2D, DENND3, DENND4A, DENND4B, DENND4C, DENND5A, DENND5B, DENND6A, DENND6B, DENR, DEPDC1, DEPDC1B, DEPDC4, DEPDC5, DEPDC7, DEPP1, DEPTOR, DERA, DERL1, DERL2, DERL3, DERPC,
DESI1, DESI2, DET1, DEUP1, DEXI, DFFA, DFFB, DGAT1, DGAT2, DGCR2, DGCR6L, DGCR8, DGKA, DGKD, DGKE, DGKG, DGKH, DGKI, DGKK, DGKQ, DGKZ, DGLUCY, DGUOK, DHCR24, DHCR7,
DHDDS, DHDH, DHFR, DHFR2, DHH, DHODH, DHPS, DHRS1, DHRS11, DHRS12, DHRS13, DHRS3, DHRS4, DHRS4L2, DHRS7, DHRS7B, DHRS9, DHRSX, DHTKD1, DHX15, DHX16, DHX29, DHX30, DHX32, DHX33,
DHX34, DHX35, DHX36, DHX37, DHX38, DHX40, DHX57, DHX58, DHX8, DHX9, DIABLO, DIAPH1, DIAPH2, DIAPH3, DICER1, DIDO1, DIMT1, DIO1, DIO3, DIP2A, DIP2B, DIP2C, DIPK1A, DIPK1B, DIPK1C,
DIPK2A, DIRAS1, DIRAS2, DIRAS3, DIS3, DIS3L, DIS3L2, DISC1, DISP1, DISP2, DISP3, DIXDC1, DKC1, DKK1, DKK2, DKK3, DKKL1, DLAT, DLC1, DLD, DLEU1, DLEU7, DLG1, DLG2, DLG4,
DLG5, DLGAP1, DLGAP2, DLGAP3, DLGAP4, DLGAP5, DLK1, DLL1, DLL3, DLL4, DLST, DLX1, DLX2, DLX3, DLX4, DLX5, DLX6, DMAC2, DMAC2L, DMAP1, DMBX1, DMC1, DMD, DMGDH, DMKN,
DMPK, DMRT1, DMRT2, DMRT3, DMRTA1, DMRTA2, DMTF1, DMTN, DMWD, DMXL1, DMXL2, DNA2, DNAAF1, DNAAF10, DNAAF11, DNAAF19, DNAAF2, DNAAF4, DNAAF5, DNAAF6, DNAAF8, DNAAF9, DNAH10, DNAH11, DNAH12,
DNAH14, DNAH2, DNAH3, DNAH6, DNAH7, DNAH8, DNAH9, DNAI1, DNAI2, DNAI3, DNAI4, DNAI7, DNAJA1, DNAJA2, DNAJA3, DNAJA4, DNAJB1, DNAJB11, DNAJB12, DNAJB13, DNAJB14, DNAJB2, DNAJB4, DNAJB5, DNAJB6,
DNAJB9, DNAJC1, DNAJC10, DNAJC11, DNAJC13, DNAJC14, DNAJC15, DNAJC16, DNAJC17, DNAJC18, DNAJC19, DNAJC2, DNAJC21, DNAJC22, DNAJC24, DNAJC25, DNAJC25-GNG10, DNAJC27, DNAJC28, DNAJC3, DNAJC30, DNAJC4, DNAJC5, DNAJC6, DNAJC7,
DNAJC8, DNAJC9, DNAL1, DNALI1, DNASE1, DNASE1L1, DNASE2, DNER, DNLZ, DNM1, DNM1L, DNM2, DNM3, DNMBP, DNMT1, DNMT3A, DNMT3B, DNPEP, DNPH1, DNTTIP1, DNTTIP2, DOC2A, DOC2B, DOCK1, DOCK10,
DOCK11, DOCK2, DOCK3, DOCK4, DOCK5, DOCK6, DOCK7, DOCK8, DOCK9, DOHH, DOK1, DOK2, DOK3, DOK4, DOK5, DOK6, DOLK, DOLPP1, DONSON, DOP1A, DOP1B, DORIP1, DOT1L, DPAGT1, DPCD,
DPEP3, DPF1, DPF2, DPF3, DPH1, DPH2, DPH3, DPH5, DPH6, DPH7, DPM1, DPM2, DPM3, DPP3, DPP4, DPP6, DPP7, DPP8, DPP9, DPPA2, DPPA4, DPY19L1, DPY19L2, DPY19L3, DPY19L4,
DPY30, DPYD, DPYSL2, DPYSL3, DPYSL4, DPYSL5, DQX1, DR1, DRAM1, DRAM2, DRAP1, DRAXIN, DRC10, DRC12, DRC3, DRC4, DRC5, DRC8, DRC9, DRD1, DRD3, DRD4, DRG1, DRG2, DRGX,
DROSHA, DSC2, DSC3, DSCAM, DSCAML1, DSCC1, DSCR4, DSCR8, DSE, DSEL, DSG2, DSN1, DSP, DST, DSTN, DSTYK, DTD1, DTD2, DTHD1, DTL, DTNA, DTNB, DTNBP1, DTWD1, DTWD2,
DTX1, DTX2, DTX3, DTX3L, DTX4, DTYMK, DUOX1, DUOXA1, DUOXA2, DUS1L, DUS2, DUS3L, DUS4L, DUSP1, DUSP10, DUSP11, DUSP12, DUSP13B, DUSP14, DUSP15, DUSP16, DUSP18, DUSP19, DUSP2, DUSP21,
DUSP22, DUSP23, DUSP28, DUSP29, DUSP3, DUSP4, DUSP5, DUSP6, DUSP7, DUSP8, DUSP9, DUT, DVL1, DVL2, DVL3, DXO, DYDC1, DYM, DYNC1H1, DYNC1I1, DYNC1I2, DYNC1LI1, DYNC1LI2, DYNC2H1, DYNC2I1,
DYNC2I2, DYNC2LI1, DYNLL1, DYNLL2, DYNLRB1, DYNLRB2, DYNLT1, DYNLT2, DYNLT2B, DYNLT3, DYNLT4, DYNLT5, DYRK1A, DYRK1B, DYRK2, DYRK3, DYRK4, DYSF, DZANK1, DZIP1, DZIP1L, DZIP3, E2F1, E2F2, E2F3,
E2F4, E2F5, E2F6, E2F7, E2F8, E4F1, EAF1, EAF2, EAPP, EARS2, EBAG9, EBF1, EBF2, EBF3, EBF4, EBI3, EBNA1BP2, EBP, EBPL, ECD, ECE1, ECE2, ECEL1, ECH1, ECHDC1,
ECHDC2, ECHDC3, ECI1, ECI2, ECM1, ECPAS, ECSIT, ECT2, ECT2L, EDA, EDARADD, EDC3, EDC4, EDEM1, EDEM2, EDEM3, EDF1, EDIL3, EDN1, EDN2, EDNRA, EDRF1, EEA1, EED, EEF1A1,
EEF1A2, EEF1AKMT1, EEF1AKMT2, EEF1AKMT3, EEF1AKMT4, EEF1AKMT4-ECE2, EEF1B2, EEF1D, EEF1E1, EEF1E1-BLOC1S5, EEF1G, EEF2, EEF2K, EEF2KMT, EEFSEC, EEIG1, EEIG2, EEPD1, EFCAB10, EFCAB11, EFCAB12, EFCAB13, EFCAB14, EFCAB3, EFCAB5

Transcription factor: RBBP5 (RB binding protein 5, histone lysine methyltransferase complex subunit)
